# ZNF205 (zinc finger protein 205)

Organism: Homo sapiens
Source: GTRD 20.06
Method: at least one ChIP-seq meta-cluster of the factor in the promoter, -1000 to +100 bp from the transcription start site

Bound genes (2380):
AARS2, AATBC, ABALON, ABCA17P, ABCA3, ABCA5, ABCB10, ABCC12, ABCC3, ABCD4, ABHD11, ABHD12, ABHD13, ABITRAM, ABLIM1, ABLIM2, ABRAXAS2, ABT1, AC004233.1, AC004233.2, AC004825.2, AC005920.4, AC005972.1, AC005972.3, AC006960.3,
AC007637.1, AC008438.2, AC008592.2, AC008686.1, AC008750.5, AC008763.1, AC009093.2, AC009093.4, AC009097.4, AC009133.2, AC009269.5, AC009720.1, AC009961.1, AC010487.3, AC011586.1, AC011815.1, AC012313.9, AC013394.1, AC013546.1, AC015795.1, AC015917.2, AC016876.3, AC018761.2, AC022511.1, AC023790.2,
AC025048.1, AC026202.3, AC064807.3, AC068205.2, AC068389.2, AC068675.1, AC069148.1, AC073283.2, AC073657.1, AC073896.4, AC080013.5, AC083900.1, AC084018.1, AC084871.1, AC092431.1, AC092687.1, AC093512.1, AC096920.1, AC105137.2, AC105935.1, AC106874.1, AC108868.2, AC110769.2, AC114401.1, AC117394.2,
AC125494.1, AC128709.1, AC131235.3, AC131254.2, AC133919.2, AC134043.2, AC139530.1, AC145285.3, AC244453.2, AC245014.1, ACAA1, ACADM, ACBD7, ACOT7, ACP1, ACP2, ACSL3, ACSL5, ACSL6, ACSM1, ACTB, ACTG1, ACTL6B, ACTN3, ACTR3,
ACTR6, ACTR8, ACVR1B, ACVR1C, ADAM22, ADAM29, ADAP1, ADAR, ADAT1, ADD1, ADD3, ADGRA3, ADGRB3, ADGRG6, ADGRL1, ADH4, ADISSP, ADNP, ADNP2, ADPRS, ADRA1D, ADRM1, AFP, AGFG1, AGPAT3,
AGPS, AGPS-DT, AGXT, AHCYL1, AHSA2P, AJ009632.2, AKAIN1, AKAP10, AKAP7, AKAP9, AKT2, AL034428.1, AL050320.1, AL137802.2, AL138831.2, AL161668.1, AL353708.3, AL353747.2, AL354892.2, AL355303.1, AL356652.1, AL357033.3, AL357314.1, AL359182.1, AL359878.1,
AL390294.1, AL512380.1, AL513165.1, ALAS1, ALCAM, ALDH1L1, ALDOA, ALDOC, ALG1, ALG10B, ALG3, ALG5, ALKBH1, ALKBH2, ALKBH3, ALOX12P2, AMDHD1, AMDHD2, AMZ2, ANAPC2, ANGPTL8, ANKMY1, ANKMY2, ANKRA2, ANKRD11,
ANKRD17, ANKRD17-DT, ANKRD2, ANKRD20A5P, ANKRD24, ANKRD28, ANKRD34C-AS1, ANKRD36C, ANXA2, AP000350.5, AP001160.3, AP001972.4, AP002761.4, AP003031.1, AP1B1, AP3B2, AP3S1, AP3S2, APBB2, API5, APMAP, APOA1, APOC2, APOC3, AQP10,
ARB2A, AREL1, ARG1, ARG2, ARHGAP19, ARHGAP24, ARHGAP25, ARHGAP5, ARHGEF1, ARHGEF18, ARHGEF2, ARID1A, ARID1B, ARID2, ARID5B, ARIH2, ARK2N, ARRB1, ARSB, ASAP2, ASB1, ASB9, ASCC3, ASIC1, ASXL1,
ATAD3A, ATAD3B, ATAD5, ATF6, ATF6-DT, ATF7IP2, ATG12, ATG4B, ATL2, ATMIN, ATN1, ATOH8, ATP6V0A1, ATP6V0B, ATXN1L, ATXN2L, ATXN7L3, AURKB, AUTS2, AXL, B2M, B3GALT9, B3GNT7, BACE1, BACH2,
BAIAP2, BAIAP2-DT, BAK1, BARHL1, BATF2, BAZ2A, BBOX1, BCKDK, BCL2, BCL2L11, BCL2L2, BCL2L2-PABPN1, BCL6B, BCL9L, BEND3, BHLHA15, BHLHE41, BIN3, BLOC1S1, BMAL2, BMS1P4, BMS1P4-AGAP5, BNIP3, BPHL, BRD9P1,
BRF2, BRI3, BRSK2, BRWD1, BUB3, BZW2, C10orf88, C10orf90, C11orf65, C12orf43, C14orf119, C15orf40, C15orf61, C17orf114, C17orf75, C18orf54, C19orf12, C19orf53, C1orf105, C1QBP, C1RL, C1S, C2CD2, C2CD3, C2CD5,
C4BPB, C5orf15, C5orf63, C7orf25, C7orf57, C8orf33, CAB39, CACNG2, CALB1, CALD1, CALM1, CAMK2B, CAMSAP3, CAMTA1, CAPRIN1, CAPS2, CARD10, CARD19, CARS1, CASP10, CAST, CBFA2T2, CBLN3, CBX3P2, CBX4,
CCDC102A, CCDC110, CCDC117, CCDC121, CCDC138, CCDC144CP, CCDC174, CCDC192, CCDC24, CCDC66, CCDC83, CCDC85A, CCDC86, CCDC86P2, CCDC88A, CCDC92B, CCN2, CCND1, CCND3, CCNE1, CCSER2, CCZ1, CCZ1B, CD24, CD274,
CD2AP, CD300LG, CD68, CD8A, CDADC1, CDC16, CDC26, CDC27, CDC42, CDC42SE2, CDCA2, CDCA4, CDH23, CDH24, CDK11A, CDK19, CDK4, CDK5RAP1, CDKN1B, CDKN2C, CEACAM1, CEACAM16-AS1, CEBPZ, CELSR2, CENPB,
CENPC, CENPQ, CENPT, CENPU, CEP120, CERS6, CES2, CETN3, CETN3-AS1, CFAP210, CFAP52, CFAP54, CFAP57, CFAP65, CFAP65-AS1, CFDP1, CFL1, CGRRF1, CHCHD7, CHCT1, CHD2, CHFR, CHMP1B, CHMP7, CHN2,
CHRNA6, CHRNB4, CHST8, CIAO2B, CIB4, CIDECP1, CIMIP2C, CISD1, CISD3, CITED2, CLCC1, CLCN3, CLCN7, CLDN1, CLDN16, CLK3, CLK4, CLN6, CLNS1A, CMTM3, CNKSR3, CNOT6L, CNOT7, CNTD1, CNTNAP2,
COA1, COA3, COG1, COIL, COMMD1, COMMD6, COMTD1, COPS2, COPS4, COPS6, COPS7B, COQ5, CORO7, CORO7-PAM16, COX16, COX5B, CPD, CPE, CPLX2, CPNE8, CPSF6, CRIPT, CRIPTO, CRISPLD2, CRLS1,
CRYBG1, CRYZ, CSMD3, CSNK1D, CSNK1G3, CSNK2A1, CSTPP1, CT62, CTBP1, CTBP1-DT, CTDNEP1, CTNNB1, CTNNBL1, CTSH, CTXN2, CUEDC2, CUL4B, CXCL8, CYB561A3, CYBRD1, CYP1A1, CYP2E1, CYRIB, CYTH1, DAAM1,
DAGLB, DAPK2, DBNL, DBT, DCTN1, DCUN1D4, DCXR, DCXR-DT, DDB1, DDIAS, DDX11L10, DDX11L5, DDX19B, DDX25, DDX27, DDX47, DDX51, DDX55, DECR2, DENND2B, DENND4B, DEPP1, DET1, DFFA, DGCR8,
DGKG, DHRS4L2, DHX16, DHX30, DHX8, DIABLO, DIAPH1, DISP2, DIXDC1, DLST, DNAAF4, DNAAF4-CCPG1, DNAH14, DNAJB1, DNAJB12, DNAJC1, DNAJC18, DNAJC2, DNAJC25, DNAJC25-GNG10, DNER, DNLZ, DNPH1, DOCK6, DPH1,
DPY19L1, DPY30, DR1, DRC4, DRG2, DTD1, DTNBP1, DUS1L, DUSP19, DUSP6, DVL2, DXO, DYNC1I1, DYNC2H1, DYNC2LI1, DYRK4, EBAG9, EBLN3P, EBNA1BP2, ECE2, EDC3, EDC4, EEF1AKMT2, EEF1D, EEPD1,
EFCAB12, EFNA3, EGLN3, EHD2, EHHADH, EHMT1, EIF2AK4, EIF2B3, EIF2B5, EIF3F, EIF4E2, ELAC2, ELL, ELOVL1, ELOVL6, ELP1, EME2, ENC1, ENKD1, ENO4, ENSG00000111850, ENSG00000115239, ENSG00000124224, ENSG00000124593, ENSG00000152926,
ENSG00000154874, ENSG00000156273, ENSG00000159239, ENSG00000165121, ENSG00000166848, ENSG00000169093, ENSG00000172014, ENSG00000181222, ENSG00000182621, ENSG00000186854, ENSG00000187534, ENSG00000196295, ENSG00000196605, ENSG00000197670, ENSG00000198211, ENSG00000206828, ENSG00000213160, ENSG00000213204, ENSG00000213946, ENSG00000215158, ENSG00000215447, ENSG00000223398, ENSG00000223478, ENSG00000223734, ENSG00000223745,
ENSG00000224157, ENSG00000224916, ENSG00000225506, ENSG00000225880, ENSG00000225969, ENSG00000226242, ENSG00000226314, ENSG00000226580, ENSG00000227036, ENSG00000227236, ENSG00000227540, ENSG00000227543, ENSG00000227589, ENSG00000227671, ENSG00000227722, ENSG00000227775, ENSG00000227946, ENSG00000228175, ENSG00000228274, ENSG00000228293, ENSG00000228327, ENSG00000228624, ENSG00000228801, ENSG00000228816, ENSG00000228903,
ENSG00000228933, ENSG00000229365, ENSG00000229498, ENSG00000229582, ENSG00000229862, ENSG00000229947, ENSG00000230091, ENSG00000230438, ENSG00000231113, ENSG00000231170, ENSG00000231334, ENSG00000231988, ENSG00000233396, ENSG00000233780, ENSG00000234233, ENSG00000234688, ENSG00000235020, ENSG00000235494, ENSG00000236168, ENSG00000237436, ENSG00000238150, ENSG00000239523, ENSG00000239539, ENSG00000239719, ENSG00000241146,
ENSG00000242073, ENSG00000244036, ENSG00000244513, ENSG00000245468, ENSG00000245750, ENSG00000246095, ENSG00000246250, ENSG00000246263, ENSG00000247199, ENSG00000247324, ENSG00000248587, ENSG00000248740, ENSG00000249540, ENSG00000249673, ENSG00000249679, ENSG00000251396, ENSG00000251685, ENSG00000253552, ENSG00000253603, ENSG00000253633, ENSG00000253695, ENSG00000253720, ENSG00000254455, ENSG00000254553, ENSG00000254732,
ENSG00000254929, ENSG00000255254, ENSG00000255568, ENSG00000256030, ENSG00000256159, ENSG00000256164, ENSG00000256861, ENSG00000257155, ENSG00000257489, ENSG00000257808, ENSG00000258011, ENSG00000258101, ENSG00000258311, ENSG00000258539, ENSG00000258677, ENSG00000258924, ENSG00000259235, ENSG00000259354, ENSG00000259409, ENSG00000259467, ENSG00000259474, ENSG00000259579, ENSG00000259641, ENSG00000259687, ENSG00000259699,
ENSG00000260000, ENSG00000260057, ENSG00000260213, ENSG00000260430, ENSG00000260498, ENSG00000260608, ENSG00000261067, ENSG00000261459, ENSG00000261553, ENSG00000262445, ENSG00000262660, ENSG00000262879, ENSG00000263934, ENSG00000264057, ENSG00000264404, ENSG00000264488, ENSG00000264630, ENSG00000265451, ENSG00000265758, ENSG00000266575, ENSG00000267001, ENSG00000267036, ENSG00000267084, ENSG00000267395, ENSG00000267653,
ENSG00000267750, ENSG00000267852, ENSG00000269139, ENSG00000270299, ENSG00000270673, ENSG00000270876, ENSG00000271443, ENSG00000271495, ENSG00000272438, ENSG00000272657, ENSG00000272662, ENSG00000272752, ENSG00000272888, ENSG00000272916, ENSG00000272931, ENSG00000273171, ENSG00000273734, ENSG00000274322, ENSG00000274430, ENSG00000274605, ENSG00000276784, ENSG00000277072, ENSG00000278013, ENSG00000278400, ENSG00000278498,
ENSG00000278983, ENSG00000279021, ENSG00000279357, ENSG00000279446, ENSG00000279520, ENSG00000279613, ENSG00000279663, ENSG00000279742, ENSG00000279799, ENSG00000279901, ENSG00000280607, ENSG00000280717, ENSG00000281010, ENSG00000281126, ENSG00000281311, ENSG00000282870, ENSG00000283196, ENSG00000283352, ENSG00000283590, ENSG00000283619, ENTR1, ENTREP3, EOGT, EP400P1, EPB41L4B,
EPCIP-AS1, EPHA1, EPHX1, EPN1, EPOR, EPRS1, ERAL1, ERBB2, ERCC1, ERCC5, ERLEC1, ERLIN2, ERV3-1, ESF1, ESPL1, ETV6, EVPL, EXD3, EXOC2, EXOC3L1, EXOC7, EXOSC6, EXOSC7, EXOSC8, EXOSC9,
EXT1, EXTL3, EYA1, F12, F5, FAABTP, FAAH, FAF1, FAH, FAHD1, FAM107B, FAM114A2, FAM131B-AS2, FAM135B, FAM162A, FAM177B, FAM186A, FAM199X, FAM20A, FAM21EP, FAM222B, FAM228B, FAM237A, FAM47E, FAM47E-STBD1,
FANCD2, FAR2-AS1, FASTKD5, FBXL12, FBXL20, FBXO15, FBXO25, FBXO33, FBXO34, FBXO34-AS1, FBXO38, FBXO4, FBXO45, FBXO46, FBXW2, FBXW8, FCF1, FCHO1, FCSK, FER, FERRY3, FFAR4, FGD4, FGF9, FGFR1,
FGGY, FHAD1, FHL1P1, FHOD3, FILIP1L, FITM2, FKBP1A, FKBP4, FLT3LG, FMNL3, FNDC3B, FOSL2, FOXA3, FOXJ3, FOXN2, FOXN3, FRA10AC1, FRRS1, FRS3, FSAF1, FTSJ1, FXN, FXR2, FXYD5, FYN,
FZD1, FZD7, G6PC3, GAB2, GABBR1, GABRE, GADD45B, GALK2, GARS1, GATC, GCAT, GCNT2, GDF15, GDNF, GEMIN7, GET4, GFM1, GFM2, GGACT, GGCT, GGH, GGNBP2, GHDC, GHR, GIHCG,
GINM1, GIPC1, GIT1, GLMP, GLOD4, GLRA1, GLRX3, GLS, GLUD1, GLUD1P3, GMEB2, GNAI2, GNAI3, GNAL, GNPAT, GOLGA5, GOLGA7B, GOLGA7B-DT, GOLGA8A, GON4L, GOSR1, GOT1, GOT1-DT, GPATCH2, GPHRB,
GPKOW, GPN1, GPN3, GPR158, GPR6, GPRC5D-AS1, GPS1, GRIA2, GRIN3A, GRM1, GRM2, GRN, GRPEL2, GRSF1, GSE1, GSTA4, GSTCD, GSTO1, GTF2F2, GTF2H2C, GTF2IP4, GTF2IRD1P1, GTF3C1, GTF3C3, GTPBP4,
GTSE1, GTSE1-DT, GUCY1B2, GUSBP1, H1-9P, H2BC12, H3P41, H4C12, H4C8, H6PD, HAAO, HACD2, HAGH, HAUS5, HAUS5-DT, HBS1L, HCG20, HCG9, HDAC2, HDAC5, HDGF, HEATR1, HEATR5A, HEMK1, HEMK2,
HERC2P2, HHATL, HIBCH, HIC1, HIC2, HID1, HIKESHI, HISLA, HM13, HM13-IT1, HMGA1, HMGCS1, HMGN3, HMGN4, HMGXB3, HMOX1, HMOX2, HNF4A-AS1, HNF4G, HNRNPA1, HNRNPF, HNRNPLL, HOMER2, HOOK2, HOXA-AS3,
HPCAL1, HRCT1, HRH3, HS3ST2, HSD17B1-AS1, HSD17B11, HSD17B7, HSD3B7, HSF4, HSP90AA1, HSPA1A, HSPA1L, HTR1A, HTR5A, HTR7P1, HUS1, IAH1, ID2-AS1, IDH1, IDH3B, IER2, IER3, IFI35, IFRD1, IFT38,
IFT46, IGF2BP2, IGFBP6, IGFL4, IKZF3, IL18R1, IL1RAP, ILK, ING4, INHBA, INHBE, INO80B, INO80B-WBP1, INPP5K, INSR, INTS1, INTS12, INTS14, INTS5, INTS6, INTS6-AS1, IPO13, IPPK, IQCH-AS1, IREB2,
ISLR2, IST1, ITFG2-AS1, ITGA3, ITGA7, ITGA9, ITGB5, IZUMO4, JMJD4, JPT1, JPX, JRK, JSRP1, JUNB, KANSL3, KARS1, KAT14, KATNA1, KATNBL1, KATNIP, KBTBD4, KCNB1, KCNC1, KCNH1, KCNH6,
KCNK12, KCNK5, KCNQ2, KCTD14, KCTD3, KCTD5, KCTD9, KDM1A, KDM2A, KDM3B, KDSR, KHNYN, KIAA0232, KIAA1217, KIAA1586, KIDINS220, KIF18A, KIF23, KIF23-AS1, KIF2A, KIF9, KIFC2, KIFC3, KITLG, KLHDC1,
KLHL18, KLHL20, KLHL8, KLLN, KPNA5, KRI1, L3MBTL1, LAMP1, LAMP3, LAMTOR3, LAP3, LAPTM4A, LARP4B, LATS2, LCAT, LCE3A, LDHA, LDHD, LDLRAD4, LEMD3, LGALS8, LGALS8-AS1, LGMN, LGR4, LHFPL4,
LHFPL5, LHX3, LIG4, LIMA1, LIMS1, LIN54, LINC-PINT, LINC00216, LINC00485, LINC00680, LINC00853, LINC00863, LINC00869, LINC00886, LINC00957, LINC00973, LINC01091, LINC01128, LINC01145, LINC01270, LINC01285, LINC01291, LINC01359, LINC01409, LINC01484,
LINC01511, LINC01547, LINC01549, LINC01586, LINC01600, LINC01623, LINC01767, LINC01775, LINC01909, LINC02015, LINC02028, LINC02068, LINC02259, LINC02324, LINC02363, LINC02410, LINC02453, LINC02458, LINC02593, LINC02851, LINC02944, LINC03033, LLGL2, LMBR1, LMBRD2,
LMTK2, LOC100128362, LOC100130357, LOC100130612, LOC100996660, LOC101929408, LOC101929609, LOC105369167, LOC105369885, LOC105370460, LOC105370921, LOC105371083, LOC105374308, LOC105376060, LOC105377329, LOC107984851, LOC124900322, LOC124901405, LOC124903031, LOC124903931, LOC124904154, LOC124904613, LOC124904769, LOC158434, LONRF3,
LOXL1, LOXL1-AS1, LPCAT1, LPIN1, LPP, LRRC28, LRRC37A5P, LRRC47, LRRC71, LRRC75B, LRRC8D, LSAMP, LSM10, LSM11, LSM2, LTAP1, LTBP1, LTBP3, LTBP4, LTBR, LTO1, LUC7L, LUC7L3, LYPLAL1, LYPLAL1-DT,
LYZ, LZTS3, MAFA, MAFB, MAGED1, MAGOHB, MALRD1, MAML3, MAN1A1, MAN2A2, MANCR, MAP1S, MAP2K2, MAP2K6, MAP3K13, MAP7D1, MAPK11, MAPK6, MAPK6-DT, MAPK8IP1, MAPK8IP2, MARCHF4, MARK4, MAST3, MASTL,
MAZ, MBD1, MBOAT2, MBTPS2, MC3R, MCAT, MCHR1, MCM3AP, MCM4, MCM6, MCM8, MCM8-AS1, MCOLN1, MDM2, MED12, MED13, MED15P9, MED24, MED4, MEIS1, MEIS2, MEMO1, MEP1A, MERTK, MET,
METAP1D, METTL15, METTL2A, METTL2B, METTL3, MFAP3, MFSD1, MFSD11, MGAT4EP, MGST3, MHENCR, MICB, MIEF2, MINCR, MIR1245B, MIR1302-3, MIR153-1, MIR1538, MIR194-2HG, MIR300, MIR3143, MIR3161, MIR3180-5, MIR375, MIR4437,
MIR4512, MIR5093, MIR548AQ, MIR549A, MIR5588, MIR5708, MIR7-3, MIR7-3HG, MISFA, MITD1, MIX23, MKNK1, MKRN1, MLLT1, MLXIPL, MMUT, MNAT1, MNS1, MOB3A, MOB4, MPDZ, MPI, MPLKIP, MRAS, MRM2,
MRM3, MRO, MRPL12, MRPL30, MRPL35, MRPL38, MRPL39, MRPL45, MRPL46, MRPL9, MRPS10, MRPS16, MRPS31P5, MRPS34, MRPS5, MRPS6, MRRF, MSH3, MSI2, MSLN, MST1R, MTERF1, MTERF4, MTG1, MTG2,
MTHFD1L, MTHFD2L, MTMR11, MTMR9, MTSS1, MTTP, MTURN, MUC1, MVP, MXI1, MYC, MYCBP2, MYL6, MYL6B-AS1, MYLIP, MYO15A, MYO15B, MYO1B, MYO1B-AS1, MZT2A, N4BP1, NABP2, NAE1, NAGA, NAPB,
NAPG, NAT8, NBAS, NBPF3, NCBP2, NCBP2AS2, NCBP3, NCOA4, NCOA6, NCOA7, NDOR1, NDRG2, NDRG3, NDST2, NDUFA10, NDUFAB1, NDUFAF1, NDUFAF5, NDUFAF7, NDUFB10, NDUFB6, NDUFB7, NDUFB9, NDUFC2, NDUFC2-KCTD14,
NDUFS3, NDUFS4, NDUFS5, NDUFS7, NECAB3, NEDD9, NEK1, NELFE, NEMF, NEO1, NEUROD4, NFAT5, NFE2L2, NFKB2, NGEF, NGLY1, NHSL1, NIF3L1, NIPA1, NIT2, NKAIN1, NKILA, NKIRAS2, NKX2-1, NLRC5,
NMRAL1, NOC4L, NOL10, NOL9, NOM1, NOMO3, NOP10, NOP58, NOS3, NOSIP, NOXA1, NPDC1, NPHP1, NPPB, NPR1, NPRL3, NPTN, NR1H3, NR3C1, NRDE2, NRL, NRP1, NSA2, NSD3, NSG2,
NSL1, NSMCE2, NSRP1, NSUN5, NT5DC1, NUB1, NUBPL, NUDC, NUDT1, NUDT13, NUP43, NUTM1, NUTM2A-AS1, NXF1, NXN, OAZ1, OAZ3, OBSCN-AS1, ODAD4, OGDHL, OPRM1, OR7E14P, ORC5, OSBP2, OSBPL11,
OSGEPL1, OSGEPL1-AS1, OSGIN1, OTOP2, OTUD7B, OTULIN, OTULIN-DT, OVCA2, OXSM, P2RX6, PACSIN2, PAQR3, PAQR4, PARG, PARP1, PATL2, PAXBP1, PBK, PCBD2, PCBP2, PCCA, PCDH9, PCDHB2, PCDHGB1, PCGF1,
PCK2, PCLAF, PCM1, PCNX1, PCSK1, PDE2A, PDE2A-AS1, PDE4C, PDE6D, PDGFD, PDGFRB, PDIA5, PDK2, PDK4, PDPR, PDS5A, PDSS1, PDXDC1, PDXK, PDXP, PDZD9, PECR, PELATON, PELP1, PELP1-DT,
PER2, PFKM, PGAM5, PGBD5, PGCKA1, PGRMC2, PGS1, PHB1, PHC2, PHF10, PHF14, PHLPP1, PHOSPHO2, PHRF1, PIAS4, PIEZO1, PIGB, PIGBOS1, PIGC, PIGF, PIGU, PIK3IP1, PIKFYVE, PIM1, PIM2,
PINX1, PIP4P2, PIP5K1B, PITPNC1, PKD1, PKD2, PKLR, PKMYT1, PKP3, PKP4, PLA2G4D, PLAG1, PLCH1, PLD2, PLEC, PLEKHM3, PLK2, PLPPR1, PLS1, PLSCR1, PLSCR5, PLXDC1, PMEPA1, PMP22, PMPCA,
PMPCB, PNRC1, PODXL2, POFUT2, POFUT3, POLDIP2, POLDIP3, POLR1H, POLR1HASP, POLR2C, POLR2D, POLR2E, POLR2H, POLR2I, POLR2J, POLR2M, POM121C, POMP, POTEF, POU3F1, PPAN, PPAN-P2RY11, PPFIA3, PPIAP68, PPIG,
PPIL3, PPL, PPM1D, PPM1H, PPM1M, PPME1, PPP1CB, PPP1R3C, PPP2CB, PPP2R3B, PPP6R1, PPP6R3, PRCP, PRELID2, PREX1, PRKCE, PRKCH, PRKDC, PRLHR, PRMT2, PRMT7, PRMT9, PRND, PRO1804, PROX1,
PROX1-AS1, PRPF18, PRPF4, PRPF40B, PRPSAP1, PRR29, PRRG2, PRRT3-AS1, PSAP, PSCA, PSMA3, PSMA3-AS1, PSMA6, PSMB1, PSMB3, PSMB6, PSMB7, PSMC2, PSMD1, PSMD4, PSMD7, PSMD7-DT, PSMG2, PSMG4, PSPH,
PSTK, PTBP1, PTCH1, PTDSS2, PTEN, PTK7, PTP4A2, PTPN11, PTPRN, PTPRS, PURG, PURPL, PUS3, PUS7L, PYGB, QKI, QTMAN, R3HCC1, R3HDM2, R3HDM2-DT, RAB14, RAB21, RAB26, RAB27A, RAB2B,
RAB32, RAB33B, RAB37, RAB3C, RAB3GAP2, RAB3IL1, RABGAP1L-DT, RABL2B, RAD23A, RAD51AP1, RAD51C, RALGAPA1P1, RALGDS, RAMAC, RANBP3, RANBP3-DT, RAP1GAP, RAP2B, RAP2C, RARA, RASA1, RASAL2, RASAL2-AS1, RASGRF1, RASSF4,
RBBP5, RBBP9, RBM15B, RBM17, RBM18, RBM23, RBM28, RCAN1, RCC1L, RCC2-AS1, RCL1, RDH10, RDX, RELB, RELT, REPIN1, RERE, RESF1, RESP18, REV1, RFC1, RFC2, RFC5, RFFL, RFNG,
RGPD8, RGS3, RHBDD1, RHBDF1, RHOH, RIBC2, RIMOC1, RLF, RLIM, RMI2, RN7SKP92, RN7SL160P, RN7SL3, RN7SL346P, RN7SL444P, RN7SL521P, RN7SL621P, RN7SL832P, RNA5SP477, RNA5SP60, RND1, RND3, RNF103, RNF103-CHMP3, RNF11,
RNF130, RNF144B, RNF145, RNF216P1, RNF38, RNF43, RNF8, RNU1-1, RNU4ATAC, RNU6-323P, RNU6-369P, RNU6-433P, RNU6-599P, RNU6-728P, RNU6-992P, RNU7-27P, RNVU1-28, RNVU1-6, RPF2, RPH3AL, RPL10A, RPL22, RPL23AP21, RPL23AP8, RPL23AP82,
RPL24, RPL26L1, RPL26L1-AS1, RPL29, RPL3, RPL37, RPL4P6, RPL6, RPL7, RPL9P14, RPP21, RPS17, RPS20, RPS21, RPS21-DT, RPS27, RPS6, RPS6KA3, RPS7, RPTOR, RRBP1, RREB1, RRM2B, RRP15, RRP8,
RSAD1, RUNDC3A, S100PBP, SAAL1, SAMD14, SAR1B, SARDH, SCAMP5, SCAND3, SCAND3-AS1, SCARNA16, SCFD1, SCG2, SCG3, SCGN, SCN4B, SCRIB, SCRT1, SCTR-AS1, SDHAP1, SEC13, SEC14L1, SEC14L5, SEC24A, SEC62,
SECTM1, SEL1L, SELENOH, SELENOK, SELENOM, SEMA3G, SEMA4B, SEMA4C, SEMA6A, SENP1, SEPTIN1, SEPTIN10, SEPTIN11, SEPTIN7P1, SEPTIN8, SERINC3, SERINC5, SERPINA11, SERPINE1, SERTAD2, SERTAD3, SERTAD3-AS1, SESTD1, SETD6, SEZ6,
SF3B6, SFI1, SFPQ, SFT2D3, SFXN4, SGSM3, SH2D6, SH3GL1, SH3YL1, SHANK2, SHLD2, SIK2, SIKE1, SIRT6, SKAP1, SKIC2, SKP1, SKP2, SLC12A1, SLC17A9, SLC1A5, SLC23A2, SLC24A1, SLC25A10, SLC25A13,
SLC25A25, SLC25A36, SLC25A37, SLC27A5, SLC2A11, SLC30A10, SLC31A1, SLC33A1, SLC35B1, SLC35B3, SLC35F1, SLC37A3, SLC37A4, SLC38A2, SLC39A11, SLC39A3, SLC41A3, SLC41A3-AS1, SLC44A1, SLC45A4, SLC46A1, SLC51A, SLC5A2, SLC5A3, SLC60A1,
SLC7A6OS, SLC7A7, SLC8B1, SLC9A5, SLC9A7, SLC9B1, SLIRP, SLMAP, SLX9, SMAD2, SMAD3-AS1, SMAD7, SMARCAD1, SMARCAD1-DT, SMARCAL1, SMARCC2, SMC1B, SMCHD1, SMG1P3, SMG8, SMIM2-AS1, SMIM26, SMIM30, SMO, SMPD4BP,
SNAP25-AS1, SNAP47, SNAPC5, SNF8, SNHG19, SNHG20, SNHG25, SNHG7, SNORA50C, SNORD104, SNORD13, SNORD43, SNORD54, SNORD60, SNRNP27, SNRPB, SNRPB2, SNRPC, SNRPG, SNTG1, SNW1, SNX1, SNX18, SNX27, SOCS3,
SOCS7, SOD2, SORBS3, SOWAHC, SOX9, SOX9-AS1, SPAG4, SPAG7, SPAG9, SPATA17, SPATA20, SPATA4, SPCS1, SPHK1, SPIRE1, SPMAP2L, SPNS1, SPOCD1, SPPL2A, SPRYD4, SPTBN1, SRA1, SRARP, SRFBP1, SRP72P2,
SRRM1, SRRM3, SS18, SSB, SSNA1, SSR2, SSTR5, SSTR5-AS1, ST6GAL1, STAG3L5P, STARD5, STARD6, STAT1, STAT4-AS1, STIM2, STIM2-AS1, STK10, STK25, STK3, STMN3, STN1, STOML2, STOX1, STUM, STX16,
STX16-NPEPL1, STX18, STX18-AS1, STX8, STXBP2, STXBP5L, SUDS3, SUGCT, SULT1A2, SULT1B1, SUMO1, SUN3, SVBP, SVIL, SVIP, SVOP, SYMPK, SYN1, SYNCRIP, SYNE2, SYNGR2, SYNJ1, SYT14, SYT4, SYT7,
SYT8, TACC1, TACC3, TACO1, TACR1-AS1, TAF1, TAF11, TAF2, TAF4, TAF5, TAF8, TAFA5, TARBP1, TARID, TARS2, TAS1R1, TASOR2, TATDN1, TATDN3, TBC1D10A, TBC1D13, TBC1D15, TBC1D20, TBC1D23, TBCB,
TBL1X, TBP, TBPL1, TBX6, TCAF1, TCF12, TCFL5, TDRD7, TDRKH, TDRKH-AS1, TENM4, TENT4A, TENT4B, TEX10, TEX14, TEX14BP, TEX2, TFDP1, TFEB, TFF3, TFRC, TGDS, TGFBI, TGFBR3, TGS1,
THADA, THAP11, THAP7, THAP7-AS1, THAP8, THEM4, THOC3, THOC5, THSD4, THTPA, TIAL1, TIGD1, TIGD2, TIGD6, TIMM17A, TIMM23B, TIMM29, TIMMDC1, TIMP2, TINF2, TIPARP, TJP3, TK1, TKFC, TLCD3B,
TLL2, TLX1, TLX1NB, TM2D1, TMBIM6, TMC6, TMCC2, TMEM101, TMEM120B, TMEM129, TMEM131, TMEM134, TMEM135, TMEM138, TMEM161B, TMEM161B-DT, TMEM167B, TMEM169, TMEM179, TMEM179B, TMEM181, TMEM203, TMEM216, TMEM222, TMEM230,
TMEM248, TMEM254, TMEM268, TMEM39B, TMEM44, TMEM68, TMEM82, TMEM94, TMTC2, TMX1, TNFRSF10A, TNFRSF10A-DT, TNFSF13, TNFSF4, TNNT1, TNPO2, TNRC6B, TOMM22, TOP3B, TOR1A, TOR1AIP1, TOX4, TPH2, TPK1, TPST1,
TRA2A, TRABD2B, TRAF7, TRAPPC3, TRDMT1, TRGV7, TRIAP1, TRIB1, TRIB3, TRIM16L, TRIM50, TRIM59, TRIP11, TRIP4, TRMT10C, TRMT6, TRPM4, TRUB1, TSEN15, TSKU, TSKU-AS1, TSPAN9, TSPYL2, TTC1, TTC19,
TTC39C, TTI2, TTLL11, TTLL4, TUBA1C, TUBA3FP, TUBB2A, TUBB4B, TVP23C, TVP23C-CDRT4, TYW1B, TYW3, UBA52, UBAP2L, UBB, UBE2H, UBE2I, UBE2K, UBE2V1P4, UBE2W, UBE3B, UBE3D, UBE4B, UBL5, UBOX5,
UBXN1, UBXN4, UCHL3, UCKL1, UEVLD, UGGT1, UGT2A3, UGT2B10, UHRF2, ULK4, UMPS, UNC13A, UNC80, UPF1, UPF3B, UQCC6, UQCRC1, USH1G, USHBP1, USP14, USP2, USP2-AS1, USP30, USP36, USP39,
USP40, USP42, USP53, USP54, USP7, UTP15, VGF, VIL1, VIRMA, VIRMA-DT, VMA12, VNN3P, VPS16, VPS25, VPS33A, VPS36, VPS37A, VPS51, VPS72, VRK1, VRTN, VSIG10, VTN, VWA8, VWA8-AS1,
VWC2L, WARS1, WASHC2A, WASHC2C, WASHC2FP, WASHC5, WDR11, WDR11-DT, WDR24, WDR25, WDR45B, WDR53, WDR54, WDR59, WDR62, WDR70, WFS1, WHR1, WIZ, WNT2B, WRN, WSB2, WTAP, XPO1, XPOT,
XTBD1, XYLB, YARS1, YBEY, YDJC, YIPF2, YME1L1, YTHDF1, YTHDF2, YTHDF3, YWHAE, Y_RNA, ZBBX, ZBED5, ZBTB33, ZBTB34, ZBTB38, ZBTB4, ZBTB40, ZBTB41, ZBTB8B, ZC3HAV1L, ZC3HC1, ZCCHC12, ZCCHC2,
ZCCHC4, ZDHHC12, ZDHHC18, ZDHHC2, ZDHHC24, ZDHHC9, ZER1, ZFAND2A, ZFAND2A-DT, ZFAND2B, ZFAND5, ZFHX2, ZFP30, ZFR, ZFYVE9, ZKSCAN3, ZMIZ1-AS1, ZMYND8, ZNF112, ZNF180, ZNF2, ZNF202, ZNF205, ZNF207, ZNF212,
ZNF213-AS1, ZNF219, ZNF221, ZNF23, ZNF232, ZNF232-AS1, ZNF251, ZNF253, ZNF26, ZNF268, ZNF271P, ZNF274, ZNF280D, ZNF3, ZNF30, ZNF326, ZNF354B, ZNF391, ZNF395, ZNF398, ZNF425, ZNF461, ZNF473, ZNF48, ZNF501,
ZNF514, ZNF529, ZNF529-AS1, ZNF530, ZNF554, ZNF581, ZNF605, ZNF609, ZNF627, ZNF628, ZNF638, ZNF652, ZNF652-AS1, ZNF691-DT, ZNF747, ZNF767P, ZNF775, ZNF781, ZNF782, ZNF816, ZNF816-ZNF321P, ZNF827, ZNF84, ZNF84-DT, ZSCAN12,
ZSCAN25, ZSCAN30, ZSWIM1, ZSWIM7, ZYX
